microRNA set: Serpinf1
Species: Mus musculus
Database: miEAA, miRTarBase mature

microRNAs (1):
mmu-miR-26a-5p
